# hydroxypyruvate reductase [NAD(P)H] activity

Organism: Canis lupus familiaris
Source: Gene Ontology annotations
Aspect: molecular function
Evidence codes: IEA electronic annotation

Catalysis of the reaction: (R)-glycerate + NAD(P)+ = 3-hydroxypyruvate + NAD(P)H + H+.

Genes annotated directly (1):
- GRHPR (glyoxylate and hydroxypyruvate reductase): enables, IEA

Identifier: GO:0016618
Parent terms: is a oxidoreductase activity, acting on the CH-OH group of donors, NAD or NADP as acceptor
Child terms with annotated genes: hydroxypyruvate reductase (NADH) activity (1)
